Gene set: wt1
Organism: Homo sapiens
Source: Harmonizome dataset GeneRIF Biological Term Annotations
Set type: biological term
Association: gene-biological term associations from literature-supported statements describing functions of genes
Measurement: association by literature curation
Wilms tumor 1. This gene encodes a transcription factor that contains four zinc-finger motifs at the C-terminus and a proline/glutamine-rich DNA-binding domain at the N-terminus. It has an essential role in the normal development of the urogenital system, and it is mutated in a small subset of patients with Wilms tumor. This gene exhibits complex tissue-specific and polymorphic imprinting pattern, with biallelic, and monoallelic expression from the maternal and paternal alleles in different tissues. Multiple transcript variants have been described. In several variants, there is evidence for the use of a non-AUG (CUG) translation initiation codon upstream of, and in-frame with the first AUG. Authors of PMID:7926762 also provide evidence that WT1 mRNA undergoes RNA editing in human and rat, and that this process is tissue-restricted and developmentally regulated. [provided by RefSeq, Mar 2015] (NCBI Entrez Gene Database, 7490)

Genes (94):
ABCB1, ADGRE5, AMER1, AR, ATP10A, BAALC, BASP1, BCL2, BIRC5, BRCA2, CCND1, CCNE1, CDC73, CDH1, CDH13, CDKN1A, CTCF, CTNNB1, CYP19A1, DMP1, DMTF1, DNMT3A, DUSP6, EGFR, EGR1,
EPOR, ERBB2, ESR1, F13A1, FBXW7, FLT3, GATA1, GATA2, GOLM1, GZMB, HIF1A, HLA-A, HNF4A, HNRNPU, HOXA10, HSP90AA1, HTRA2, IFI16, IGF1R, IGF2, IL15, IL15RA, KIRREL2, KIT, KRAS,
LIMS1, MIR15A, MIR16-1, MSH6, MUC5AC, NDRG2, NES, NFKB1, NPHS1, NPHS2, NR0B1, NUP210, NUP98, PAWR, PAX3, PAX5, PAX6, PAX8, PDGFRB, PDPN, PODXL, PRAME, PRKCA, PRTN3, PTEN,
RB1, RBM4, ROR1, SLC2A1, SLC6A6, SOX9, SP1, SRPK1, SRY, TBXA2R, TERT, TP53, TP63, VEGFA, VEGFB, WT1, WT1-AS, WT2, ZNF224
